GO term: dolichyl-phosphate-mannose-protein mannosyltransferase activity
Species: Dictyostelium discoideum
Database: Gene Ontology annotations
Description: Catalysis of the reaction: dolichyl phosphate D-mannose + protein = dolichyl phosphate + O-D-mannosylprotein.
Identifier: GO:0004169
Synonyms: dolichyl-phosphate-mannose-protein O-mannosyltransferase activity; protein O-mannosyltransferase activity
Parent terms: is a mannosyltransferase activity; is a catalytic activity, acting on a protein
Aspect: molecular function
Evidence codes: IEA electronic annotation; ISS sequence or structural similarity

Genes annotated directly (2):
- DDB_G0275853 (transmembrane protein): enables, IEA; ISS
- DDB_G0293170 (hypothetical protein): enables, IEA
